Natural killer cell, Undefined
Mus musculus, CellMarker 2.0

Cell Ontology: CL:0000623
Papers: Genetic control of the decline of natural killer cell activity in aging mice. Growth, development, and aging : GDA 1994 (PMID 8077079) | Single-cell transcriptomics of the naked mole-rat reveals unexpected features of mammalian immunity. PLoS biology 2019 (PMID 31751331) | Fewer tumour-specific PD-1 + CD8 + TILs in high-risk Infiltrating HPV - HNSCC. British journal of cancer 2020 (PMID 32616847) | Multidimensional molecular controls defining NK/ILC6 identity in cancers. Seminars in immunology 2020 (PMID 33272899) | Pneumococcal Extracellular Vesicles Modulate Host Immunity. mBio 2021 (PMID 34253061) | Hobit confers tissue-dependent programs to type 1 innate lymphoid cells. Proceedings of the National Academy of Sciences of the United States of America 2021 (PMID 34880136) | Zero-preserving imputation of single-cell RNA-seq data. Nature communications 2022 (PMID 35017482)
Tissue: Undefined
Condition: normal

Marker genes (59):
- Klrd1 (killer cell lectin-like receptor, subfamily D, member 1): reported as CD94; company (PMID )
- Klra (killer cell lectin-like receptor, subfamily A): company (PMID )
- CD8: company (PMID )
- Ncam1 (neural cell adhesion molecule 1): review (PMID 35017482)
- CD161c: company (PMID )
- Gata3 (GATA binding protein 3): company (PMID )
- ROR gamma T: company (PMID )
- Thy1 (thymus cell antigen 1, theta): reported as CD90; company (PMID )
- Ptprc (protein tyrosine phosphatase receptor type C): company (PMID ); experiment (PMID 34253061); review (PMID 33272899)
- CD161b: company (PMID )
- Cxcr3 (C-X-C motif chemokine receptor 3): company (PMID )
- Eomes (eomesodermin): company (PMID )
- Nfil3 (nuclear factor, interleukin 3, regulated): reported as E4BP4; company (PMID )
- Il12rb1 (interleukin 12 receptor, beta 1): reported as CD212; company (PMID )
- Ifngr1 (interferon gamma receptor 1): reported as CD119; company (PMID )
- Spn (sialophorin): company (PMID )
- Klrg1 (killer cell lectin-like receptor subfamily G, member 1): company (PMID )
- MHC class II: company (PMID )
- T-bet: company (PMID )
- Flt3 (FMS-like tyrosine kinase 3): company (PMID )
- Tox (thymocyte selection-associated high mobility group box): company (PMID )
- Runx1 (runt related transcription factor 1): company (PMID )
- Cd34 (CD34 antigen): company (PMID )
- Il7r (interleukin 7 receptor): reported as CD127; company (PMID )
- Il2rb (interleukin 2 receptor, beta chain): reported as CD122; company (PMID )
- CD182: company (PMID )
- Kit (Kit proto-oncogene receptor tyrosine kinase): reported as CD117; company (PMID )
- Id2 (inhibitor of DNA binding 2): company (PMID )
- Zbtb16 (zinc finger and BTB domain containing 16): reported as PLZF; company (PMID )
- CD319: company (PMID )
- Pecam1 (platelet/endothelial cell adhesion molecule 1): company (PMID )
- Klrb1c (killer cell lectin-like receptor subfamily B member 1C): reported as CD161, NK1.1; company (PMID ); experiment (PMID 8077079); review (PMID 33272899)
- CD57: company (PMID )
- Itgae (integrin alpha E, epithelial-associated): reported as CD103; company (PMID )
- Cd1d1 (CD1d1 antigen): company (PMID )
- Cd4 (CD4 antigen): company (PMID )
- Ncr1 (natural cytotoxicity triggering receptor 1): company (PMID ); review (PMID 33272899)
- Plaur (plasminogen activator, urokinase receptor): company (PMID )
- Klrk1 (killer cell lectin-like receptor subfamily K, member 1): company (PMID )
- Cd226 (CD226 antigen): company (PMID )
- Cx3cr1 (C-X3-C motif chemokine receptor 1): company (PMID )
- Tigit (T cell immunoreceptor with Ig and ITIM domains): company (PMID )
- Sell (selectin, lymphocyte): reported as CD62L; experiment (PMID 34880136)
- Cd96 (CD96 antigen): company (PMID )
- CD314: company (PMID )
- CD45RA: company (PMID )
- Fcgr3 (Fc receptor, IgG, low affinity III): reported as CD16; company (PMID )
- CD45RO: company (PMID )
- Itga2 (integrin alpha 2): company (PMID ); experiment (PMID 34880136)
- Ly6a (lymphocyte antigen 6 family member A): reported as Sca-1; company (PMID )
- Il1rl1 (interleukin 1 receptor-like 1): company (PMID )
- Cd44 (CD44 antigen): company (PMID )
- Cd160 (CD160 antigen): company (PMID )
- Il2ra (interleukin 2 receptor, alpha chain): reported as CD25; company (PMID )
- CD196: company (PMID )
- Mme (membrane metallo endopeptidase): reported as CD10; company (PMID )
- Cd69 (CD69 antigen): company (PMID )
- Cd2 (CD2 antigen): company (PMID )
- Itgam (integrin alpha M): company (PMID )
